# PMC10649278__F6

Organism: Homo sapiens
Source: Harmonizome dataset PFOCR Pathway Figure Associations 2024
Set type: pathway
Association: protein-pathway associations extracted from figures in published literature
Measurement: association by literature curation

Diagram of IL-17 signaling pathway (Pathway Figure Optical Character Recognition, )

Genes (7):
MT-CO2 FRY TRADD CD4 FADD TH MAK

Study: PMC10649278
Link: https://pfocr.wikipathways.org/figures/PMC10649278__F6.html
